Rickets
Homo sapiens, Enrichr library Rare Diseases AutoRIF ARCHS4 Predictions

Set type: genes associated with a disease
Resource: https://amp.pharm.mssm.edu/geneshot/

Genes (200):
A1CF A2M ABCB4 ABCG8 ACOX2 ACSM5 ADH1A ADH6 AFM AGT AGXT AGXT2 AKR1C4 ALB ALDH4A1 AMBP ANG ANGPTL2 ANGPTL3 ANO6 AOX1 APOA5 APOC1 APOC2 APOC3
APOC4-APOC2 APOH ARG1 ARHGEF10L ARHGEF11 ASGR1 ASGR2 ATRN BAAT BHMT2 C1R C1RL C1S C2 C2orf72 C3 C4A C4B C4BPA C5 C6 C8A C8B CD81 CERS2
CFB CFH CFHR5 CFI CHAD COL10A1 CP CPB2 CTSA CYP27A1 CYP2C8 CYP2C9 CYP2D6 CYP2E1 CYP4A11 CYP4F2 DPP4 DPYS ENTPD5 EPAS1 EPHX1 F11 F2 F5 F7
F9 FCGRT FGA FGB FGG FGL1 FMO5 FTCD FURIN G6PC1 GAA GJB1 GLUD1 GLYCTK GNS GRINA GRN H6PD HAO1 HDLBP HGD HGFAC HNF4A HNMT HP
HPD HPN HPR HPX HSD17B6 HTRA1 IL13RA1 INHBC ITGB5 ITIH1 ITIH2 ITIH3 ITIH4 KNG1 LAMB2 LAMP1 LRP1 LRP10 MAT1A MBL2 MGAT1 MGAT4B MLXIPL MOGS MST1
MST1P2 MTND4P20 MYO1D NAGLU NDST1 NFE2L1 NR1H4 NR1I2 NUCB1 OAF ORM1 ORM2 OTC P4HB PAH PC PCK2 PLG PLXNB2 POR PROC PRODH2 PROS1 PXDC1 RP11-903H12.5
RP4-608O15.3 RRBP1 RXRA SAA4 SDF4 SEC16B SELENOP SEMA4G SERPINA1 SERPINA11 SERPINA4 SERPINA5 SERPINA7 SERPINC1 SERPIND1 SERPINF1 SERPINF2 SERPING1 SLC12A4 SLC22A1 SLC22A7 SLC25A47 SLC28A1 SLC2A2 SLC38A3
SLC39A14 SLC39A7 SLCO1B1 SLCO2B1 SNTB1 SNX33 SNX9 SPSB1 STEAP3 TDO2 TF TGOLN2 TIMP2 TMBIM1 TMEM127 TMEM176A TMEM63B TMPRSS6 TMT1A TNS3 UGT1A4 UGT2B10 UGT2B4 UGT2B7 VTN
